Transcription factor: SOX12 (SRY-box transcription factor 12)
Species: Homo sapiens
Database: ChEA3, GTEx co-expression library
Content: the 300 genes whose expression follows the factor's most closely across GTEx samples

Co-expressed genes (300):
DTX3, RBM4B, NINL, ZNF248, ZNF177, CROCCP3, ANKS3, POGZ, ZNF607, MELTF-AS1, ZNF582-DT, MICAL3, GATD1, RNF215, PABPN1, ZNF135, SH2B1, EHMT2, ZNF793, ZMYM3, ZSCAN26, SNRNP70, BBS1, SAFB2, LAS1L,
TCEA2, ZNF471, ZNF334, CAPRIN2, NLGN2, ZNF692, ANKS6, INPP5E, L3MBTL1, NAT14, TSC1, TSPYL3, LUC7L3, ZNF732, KCTD7, SKIDA1, UPF3A, ZBTB4, SPACA6, ZBED8, CABIN1, VPS37D, ARHGAP33, ANKRD13B, RING1,
ZNF781, RTL5, ZNF528, ATN1, MTA1, ZNF605, ZNF517, DENND6B, CEP290, PTOV1, ING4, KDM7A, ZNF767P, ZNF285, SCNN1D, LINC01772, ZFP82, PLCG1, ZNF415, TMEM8B, NDUFA6-DT, MAP3K12, MATCAP1, GNB5, IFT46,
ZC3H7B, FBXO44, INTS11, IGDCC3, PHC1, ATXN2, KHDC1, GPRASP1, SALL2, ZNF74, PRRT2, MORN1, ATG4B, SPTAN1, SMARCC2, ANKRD54, FXYD6, C20orf96, SPPL2A, HECTD4, TMEM240, RABL2A, KAT2A, ZNF493, FGD1,
LINC02449, ACD, SYNE1, ZNF540, PPP6C, PIP5K1C, ZNF835, MAPK8IP3, CPLANE1, RABL2B, EML5, ABCB8, ZSCAN18, FGF17, MKRN7P, RBFOX2, SLC27A1, NISCH, ZNF775, TDRP, ZNF436-AS1, RBFADN, ZFP2, ASIC3, ZNF785,
GPR173, FRS3, GPSM1, ADGRL1, ZNF862, AKAP8L, PGGT1B, GFOD3P, NEURL4, PRELID3A, TSC2, IFT140, ZGLP1, DZIP1, MXD4, GRM6, SH3GLB1, NME3, CDAN1, KCTD6, LENG8, RHBDL1, GRIK5, KIAA1614, CELF6,
ZNF638, MZF1, TBCK, ZNF599, TMEM25, ZNF709, PNISR, LRRC74BNL, CDK20, LUC7L, ZNF585B, TMEM9, LINC02102, SLC25A27, TLE2, RGS11, NT5C3B, GOLGA8A, ZNF512, THOC1, ZNF391, BRICD5, RBFOX3, IFT172, LINC02693,
ZNF790-AS1, MEGF8, LINC01089, MTCL2, ARVCF, KLHL22, ZFP28, SPIN1, PYGO2, PURG, SMCR5, MLX, ZNF875, C20orf203, CACNB3, ZNF83, ZNF667-AS1, RNASEH2C, ZNF580, YEATS2, ETF1, MAPKBP1, COPS7B, ZNF444, DIAPH1,
CLIP3, ZNF382, L1CAM, NICN1, ZNF497, B4GALNT4, RIC3, SPIN3, ZNF329, TPCN1, AJM1, UBAP1L, DMTF1, NRXN2, PLK5, KCTD2, FRMPD3, EXOC7, KLHL3, VTI1A, C2CD5, TTLL1, POMT1, CIC, ZNF519,
LINC02210, ZNF610, APBB1, ZNF418, C1orf35, ABCB9, USP51, ZFP90, PGBD1, PRRT1, CTBP1, ZNF470, SPTBN4, WDR6, ZNF30, TLE5, ZNF37BP, THYN1, ZNF286A, CAB39, DOCK3, ENDOV, MMADHC, FAM218A, NCAM1-AS1,
CAPN10, CLSTN1, SRGAP3, CRTC1, HLTF, PCYT1A, ARMCX2, ZNF594, RHOXF1, CHD3, DNAJC27-AS1, ZNF251, WSCD2, NPIPA1, TTC28-AS1, PCDHA2, MPP2, SYNGR1, ZNF133, SMG6, NAB2, SLC49A4, PLD6, TRIM46, ZFTA,
CERS5, SLC25A41, KPNA5, CTSF, IFT38, PRRC2B, GRIN2C, NBEA, ING5, PDLIM1, ZFTRAF1, RASGEF1C, PRPF18, ABCG4, KLC2, DGKE, PPP1R3E, CAPN10-DT, SLC2A11, WBP1, ZNF780B, ELF1, CBX1, ST8SIA1, PPP2R5A
